Organism: Bos taurus
Source: Gene Ontology annotations
Aspect: molecular function
Evidence codes: IBA biological aspect of ancestor; IEA electronic annotation; ISS sequence or structural similarity

Genes annotated directly (5):
- CYGB (cytoglobin): enables, IEA
- MB (myoglobin): enables, ISS; IBA; IEA
- MTARC1 (mitochondrial amidoxime reducing component 1): enables, IEA
- MTARC2 (mitochondrial amidoxime reducing component 2): enables, IEA
- NGB (neuroglobin): enables, ISS

Further genes annotated to more specific terms (1):
- CBS (cystathionine beta-synthase)

GO term: nitrite reductase activity
Catalysis of the reaction: nitrite + acceptor = product(s) of nitrate reduction + reduced acceptor.
Identifier: GO:0098809
Parent terms: is a oxidoreductase activity, acting on other nitrogenous compounds as donors
Child terms with annotated genes: nitrite reductase (NO-forming) activity (2)
